Compound: CIL70
Species: Homo sapiens
Database: Probes & Drugs

Targets (9):
- ALDH1A1 (aldehyde dehydrogenase 1 family member A1): biochemical pActivity 4.55
- CIT2: biochemical pActivity 5.87
- FTL (ferritin light chain): biochemical pActivity 5.0
- HPGD (15-hydroxyprostaglandin dehydrogenase): biochemical pActivity 4.6
- HSP90AA1 (heat shock protein 90 alpha family class A member 1): biochemical pActivity 5.74
- IMPA1 (inositol monophosphatase 1): biochemical pActivity 7.8
- MAPT (microtubule associated protein tau): biochemical pActivity 4.7
- PF3D7_1443900: biochemical pActivity 5.66
- RORC (RAR related orphan receptor C): biochemical pActivity 4.97
